Disease: iminoglycinuria
Species: Homo sapiens
Database: Rat Genome Database disease ontology annotations
Description: A renal tubular transport disease characterized by impaired renal tube reabsorption of proline, hydroxyproline and glycine and elevated urine levels of the imino acids and glycine that has material basis in homozygous mutation in SLC36A2 on chromosome 5q33.1 combined with either heterozygous mutation in SLC6A20 gene on chromosome 3p21.31 or homozygous mutation in SLC6A19 on chromosome 5p15.33.
Identifier: DOID:0112265
Parent terms: is a digenic disease; is a renal tubular transport disease
Evidence codes: EXP inferred from experiment; IAGP association of genotype and phenotype

Genes annotated directly (3):
- SLC36A2 (solute carrier family 36 member 2): EXP from CTD; IAGP from OMIM; IAGP from ClinVar PMID:25741868
- SLC6A19 (solute carrier family 6 member 19): IAGP from ClinVar PMID:25741868
- SLC6A20 (solute carrier family 6 member 20): EXP from CTD PMID:21572414; IAGP from ClinVar PMID:25741868
